Organism: Drosophila melanogaster
Source: FlyEnrichr library GO Biological Process GeneRIF
Set type: genes linked to the term through PubMed papers that mention both

Genes (18):
- 192347
- Akt (Akt kinase)
- Atg5 (Autophagy-related 5)
- Atg7 (Autophagy-related 7)
- bchs (blue cheese)
- CycG (Cyclin G)
- drpr (draper)
- Egfr (Epidermal growth factor receptor)
- fkh (fork head)
- foxo (forkhead box, sub-group O)
- hpo (hippo)
- InR (Insulin-like receptor)
- POSH (Plenty of SH3s)
- Pten (Phosphatase and tensin homolog)
- Sirt1 (Sirtuin 1)
- mTor (mechanistic Target of rapamycin)
- trbl (tribbles)
- wrd (well-rounded)

Gene list: regulation of protein kinase B signaling (GO:0051896)
